HOXC11 (homeobox C11)
Homo sapiens, ChEA3 tissue library, retina

Content: genes co-expressed with the factor in samples of this tissue

Co-expressed genes (300):
CT83, ALPI, MAGEB2, HOXA11, C11orf86, HOXA13, PAGE1, ALPP, PRSS21, ALPG, CTC-295J13.3, MISP, S100P, AKAP8P1, RPS24P17, PCSK9, SLC12A3, RP11-599B13.9, MAGEA3, CPS1, PSCA, RAP2CP1, SPINK6, RP11-470B22.1, HOXA10,
HOXA10-HOXA9, FOXN1, BST2, MAGEA6, TLX3, MRPS35P3, ART1, RP3-406C18.1, OSBPL5, POU2AF2, MAGEB6, RP11-736N17.9, RP11-471M2.4, GDA, KCNK15, RP11-748H22.1, PNKDP1, DUSP9, MAGEA9, CCN5, AC092570.1, HOXC13, IGHV1OR15-4, RP11-361C13.1, EIF1P4,
RP11-762N20.1, PTGES, AC087762.1, AC006130.4, H2AC19, TPT1P12, ABCC2, SLC25A24P1, HOXC10, RP11-313M3.1, RRM1, NPY4R2, TNFSF9, PKP3, EPPK1, LY6K, PTMAP4, RPL18P13, PRR23A, MCRIP2P1, MSLNL, PRAC2, SSU72P6, ZFHX3, RP11-666O2.4,
DNMT3L, CTD-2139B15.1, MTND3P1, PZP, GLP2R, H3C15, H3C14, RP11-144G6.13, CD24P2, MAGEB17, ASS1P1, CH17-38B12.4, ENPP7, TESC, AC016577.1, RP11-775A1.2, STUM, EPGN, RP1-142F18.2, EVPLL, TMEM238, LGALS9B, MYPN, RP1-85D24.1, H3C13,
SAPCD2P3, RP11-810P12.1, RNY4P13, MFSD12, MSLN, CLDN7, S100A4, AVPI1, EN2, H4C9, PDE1A, MYZAP, CTB-159G17.4, IGFL1P1, TEKTIP1, NPY4R, ECEL1P1, NXPE2, RP1-169K13.3, RP11-460N20.3, FZD10, CFD, SSU72L4, SLC7A5P2, RP1-4G17.5,
C19orf33, RNF182, IMPA2, HMGN1P16, SNRPCP5, ATP5MC1P6, SNX18P2, PASD1, RHOV, RHOG, CD70, AC009133.22, ECEL1P3, HOXA6, TFRC, RP11-589M2.1, SLC43A3, CTD-3222D19.2, FGL1, DNPH1, H3C10, SOX17, HOXC5, OR51R1P, H2AJ,
H2AC12, CH507-9B2.2, GJB3, HPDL, NKX2-3, H3C4, AL022344.2, RP11-448K10.1, ANXA8, OXCT1, CBY3, TMPRSS3, AGFG2, RP13-766D20.1, CAPG, CTD-2138O14.1, H1-1, VTI1BP4, CALHM3, PITX1, SPINK13, HMX3, RPS2P25, MAGEA12, PRTN3,
ZBTB45P2, SACK1A, RP11-864G5.8, GCHFR, OAS1, RP11-354B3.1, LENG9, CDYL2, H4C14, GKN2, RNF223, GAL, CDA, ZNF831, SSTR1, H3P26, RP11-718M20.5, H4C11, RP11-712L6.8, RP11-350O14.18, SEC14L4, SRMS, H3C9P, SERPINB5, PGAP2,
PRR25, CARD10, TINCR, RP3-363L9.1, SLC27A2, FOXL2, HNRNPA1P33, MYC, GPATCH4, RP11-864G5.7, ANXA2R, NDUFC2, PDCD6, BRINP3, STAT5A, PRPS2, NDRG1, MCAT, SIK1, RP11-145E5.5, ALOX12B, CTC-429P9.4, RP11-573D15.1, PRDM15, AC007326.1,
H2BC15, H2BC12, AL022578.1, BIK, RP11-259G18.1, RP1-27C22.1, EBP, MRM3, KAZALD1, TBX1, SAMD9, SVEP1, PDHA1, EIF2S3, HRCT1, CTD-2015B23.2, H3C8, H2BC7, BRIX1, MBNL3, RP11-1223D19.6, CU104787.1, RP11-507F16.1, BAG1, RPS4XP12,
AP000358.5, AC007136.1, LAMC3, FEN1, PMM2P1, PLAAT2, FRAT2, ZG16B, RNF225, H4C16, LRFN4, OTULINL, FOXD3, ALPK2, NME1P1, OOSP1P1, TCFL5, ESRP2, H2AC13, RP11-263F14.3, MCM2, MRPL36, HMG20B, H2AC7, HOXB6,
NUP98, CITED4, PON2, H2AC21, H4C1, H2BC17, HTATIP2, OR2S2, CHAF1A, ANKRD60, SCCPDH, H2AC15, TMEM106C, RP11-603B24.6, GATA2, MACROD1, CTC-479C5.11, GEMIN4, FNDC3CP, ASS1, AVPR2, PROC, COX6CP2, WBP1LP12, RP11-495P10.9
